# SPI1-2 iModulon

Organism: Salmonella enterica Typhimurium LT2
Source: iModulonDB, dataset core
Method: independent component analysis of an RNA expression compendium
Expression variance explained: 1.54%

Member genes:
- pipB (STM1088): Pathogenicity island encoded protein: SPI5 [Function unknown]
- pipC (STM1090): Pathogenicity island encoded protein: SPI5 [Post-translational modification, protein turnover,and chaperones]
- sopB (STM1091): Pathogenicity island encoded protein: SPI5 [Function unknown]
- STM1239: putative cytoplasmic protein [Function unknown]
- sopE2 (STM1855): TypeIII-secreted protein effector: invasion-associated protein [Function unknown]
- sopA (STM2066): secreted effector protein of Salmonella [Function unknown]
- sptP (STM2878): protein tyrosine phosphate [Signal transduction mechanisms]
- sicP (STM2879): chaparone related to virulence [Function unknown]
- iacP (STM2881): putative acyl carrier protein [Lipid transport and metabolism]
- sipA (STM2882): cell invasion protein [Function unknown]
- sipD (STM2883): cell invasion protein [Function unknown]
- sipC (STM2884): cell invasion protein [Function unknown]
- sipB (STM2885): cell invasion protein [Function unknown]
- sicA (STM2886): surface presentation of antigens [Transcription]
- invF (STM2899): invasion protein [Transcription]

Category: Uncharacterized
